Organism: Homo sapiens
Source: Enrichr library PFOCR Pathways 2023
Set type: genes read from a pathway figure of a published paper
Resource: https://pfocr.wikipathways.org/

Genes (9):
AGRP, FOXO1, JAK2, LEPR, MTOR, NPY, POMC, SOCS3, STAT3

Set: PMC7071158 F3
Study: PMC7071158
